Organism: Homo sapiens
Source: Gene Ontology annotations
Aspect: molecular function
Evidence codes: EXP inferred from experiment; IDA direct assay; IEA electronic annotation; IMP mutant phenotype; TAS traceable author statement

Genes annotated directly (10):
- ACSL4 (acyl-CoA synthetase long chain family member 4): enables, IMP (has input arachidonic acid) PMID:11889465
- SLC27A5 (solute carrier family 27 member 5): enables, IDA PMID:10479480; IDA PMID:11980911; IEA
- ACSF3 (acyl-CoA synthetase family member 3): enables, IDA PMID:17762044; TAS; IEA
- SLC27A2 (solute carrier family 27 member 2): enables, EXP PMID:10198260; IDA PMID:10198260; IDA PMID:10749848; IDA PMID:11980911; 2 more
- SLC27A1 (solute carrier family 27 member 1): enables, IEA
- SLC27A4 (solute carrier family 27 member 4): enables, IEA
- SLC27A3 (solute carrier family 27 member 3): enables, IDA PMID:23936004; IEA
- SLC27A6 (solute carrier family 27 member 6): enables, IEA
- ACSBG1 (acyl-CoA synthetase bubblegum family member 1): enables, IDA PMID:10954726; TAS
- ACSBG2 (acyl-CoA synthetase bubblegum family member 2): enables, TAS; IEA

GO term: very long-chain fatty acid-CoA ligase activity
Catalysis of the reaction: a very long-chain fatty acid + ATP + CoA = a very long-chain fatty acyl-CoA + AMP + diphosphate. A very long-chain fatty acid has an aliphatic tail containing more than 22 carbons.
Identifier: GO:0031957
Synonyms: very-long-chain fatty acid-CoA ligase activity; very-long-chain-fatty-acid-CoA ligase activity
Parent terms: is a fatty acid-CoA ligase activity
